Organism: Homo sapiens
Source: Gene Ontology annotations
Aspect: biological process
Evidence codes: IEA electronic annotation

Genes annotated directly (1):
- HRK (harakiri, BCL2 interacting protein): involved in, IEA

GO term: cellular response to potassium ion starvation
Any process that results in a change in state or activity of a cell (in terms of movement, secretion, enzyme production, gene expression, etc.) as a result of deprivation of potassium ions.
Identifier: GO:0051365
Synonyms: cellular response to K+ ion deprivation; cellular response to K+ ion starvation; cellular response to potassium ion deprivation; cellular response to potassium starvation
Parent terms: is a cellular response to starvation
